Organism: Rattus norvegicus
Source: Rat Genome Database disease ontology annotations
Evidence codes: ISO sequence orthology

Genes annotated directly (1):
- Rnf2 (ring finger protein 2): ISO from OMIM; ISO from ClinVar PMID:25741868

Disease: Luo-Schoch-Yamamoto syndrome
A autosomal dominant intellectual developmental disorder characterized by global developmental delay and impaired intellectual development apparent from infancy that has material basis in heterozygous mutation in the RNF2 gene on chromosome 1q25.
Identifier: DOID:0070416
Synonyms: LUSYAM; RNF2-ASSOCIATED NEURODEVELOPMENTAL CONDITION
Parent terms: is a autosomal dominant intellectual developmental disorder
